Curated Gene Ontology annotations of one organism
Evidence codes: IDA direct assay

nucleic acid binding (molecular function, GO:0003676)
- gag (Gag polyprotein): enables, IDA PMID:25686502

Organism: Bovine leukemia virus (AUSTRALIAN ISOLATE)
